Organism: Bos taurus
Source: Gene Ontology annotations
Aspect: biological process
Further genes annotated only to more specific terms: 626
Evidence codes: IBA biological aspect of ancestor; IEA electronic annotation; ISS sequence or structural similarity

Genes annotated directly (3):
- APOD (apolipoprotein D): involved in, IBA; ISS
- B4GALT1 (beta-1,4-galactosyltransferase 1): involved in, ISS; IEA
- PM20D1 (peptidase M20 domain containing 1): involved in, IBA; IEA; ISS

Genes annotated directly: involved in, IEA; IBA (6):
FADS3, A0A3Q1NDB1, FADS2, LIPF, FADS6, PSAP

Genes annotated directly: involved in, IEA (102):
PLCB1 A0AAA9SR52 GDPD3 LIPH LOC132345669 A0AAA9SYG2 PNPLA7 PNPLA4 PNLIPRP1 PNPLA2 CYP4A22 ALOX15B HSD17B4 THEM4 PLCZ1 APOC2 SRD5A3 CYP4A11 PLCG1 GDPD2 TECR OCRL PDSS2 PNPLA1 LOC524642
PCTPC GPAT2 FADS1 TECRL PLA2G15 LOC616574 CYP27C1 MTLN PLCB4 ACAT2 PLCL1 PLIN1 GNPAT PCTPB PLCXD3 ANGPTL8 PLCB2 PNLIPRP3 MGST3 CYP4A59 GPCPD1 PNPLA6 SRD5A2 LIPI LIPG
SRD5A1 A0AAA9SWT3 NAAA FADS2B PLCXD1 GPAM LCAT ACAD8 DAGLB PNLIPRP2 CYP24A1 PNLIP HSD17B10 DEGS2 PLCH2 LPL PNPLA8 GDPD5 PLA1A AKR1B10 HMGCL LOC100297709 ACAA2 RDH8 ATF2
LOC787628 AACS PLB1 PCTPA LIPC GDE1 NR1H2 PLCD4 FA2H SGPL1 DEGS1 SCD5 GDPD4 DAGLA NR1H3 PNPLA3 PLA2G6 PLCE1 CBR4 PLCD3 DHRS7B PLCH1 PLA2G1B PLCL2 PLCG2
PLCD1 LOC786996

Genes annotated directly: involved in, IBA (11):
ABHD11, ABHD15, AWAT1, DGAT2L6, ENPP6, FAM135B, LEP, LIPJ, LIPM, LIPN, SFTPB

Genes annotated directly: involved in, ISS (4):
- ACOX1 (acyl-CoA oxidase 1)
- C18H19orf12 (chromosome 18 C19orf12 homolog)
- MGST2 (microsomal glutathione S-transferase 2)
- OMA1 (OMA1 zinc metallopeptidase)

GO term: lipid metabolic process
The chemical reactions and pathways involving lipids, compounds soluble in an organic solvent but not, or sparingly, in an aqueous solvent. Includes fatty acids; neutral fats, other fatty-acid esters, and soaps; long-chain (fatty) alcohols and waxes; sphingoids and other long-chain bases; glycolipids, phospholipids and sphingolipids; and carotenes, polyprenols, sterols, terpenes and other isoprenoids.
Identifier: GO:0006629
Synonyms: lipid metabolism
Parent terms: is a primary metabolic process
Child terms with annotated genes: fatty acid metabolic process (204); neutral lipid metabolic process (59); phospholipid metabolic process (264); sphingolipid metabolic process (98); isoprenoid metabolic process (71); steroid metabolic process (110); lipid biosynthetic process (347); lipid catabolic process (200); lipid modification (114); ether lipid metabolic process (11); glycerolipid metabolic process (236); fatty acid derivative metabolic process (36); liposaccharide metabolic process (76)
